Hermansky-Pudlak syndrome with neutropenia ORPHA:183678
Homo sapiens, Enrichr library Orphanet Augmented 2021

Set type: genes associated with a disease
Resource: http://www.orphadata.org/

Genes (101):
- FAM91A1 (family with sequence similarity 91 member A1)
- ASCC3 (activating signal cointegrator 1 complex subunit 3)
- SRBD1 (S1 RNA binding domain 1)
- SEC23IP (SEC23 interacting protein)
- AP3B1 (adaptor related protein complex 3 subunit beta 1)
- OSBPL8 (oxysterol binding protein like 8)
- SMARCA5 (SNF2 related chromatin remodeling ATPase 5)
- DIS3 (DIS3 exosome endoribonuclease and 3'-5' exoribonuclease)
- HEATR1 (HEAT repeat containing 1)
- TPR (translocated promoter region, nuclear basket protein)
- SLC30A6 (solute carrier family 30 member 6)
- SPTLC1 (serine palmitoyltransferase long chain base subunit 1)
- PARP4 (poly(ADP-ribose) polymerase family member 4)
- TMF1 (TATA element modulatory factor 1)
- PTBP3 (polypyrimidine tract binding protein 3)
- ADAM10 (ADAM metallopeptidase domain 10)
- CD2AP (CD2 associated protein)
- BAZ1A (bromodomain adjacent to zinc finger domain 1A)
- TENT2 (terminal nucleotidyltransferase 2)
- WRN (WRN RecQ like helicase)
- AQR (aquarius intron-binding spliceosomal factor)
- PRIM2 (DNA primase subunit 2)
- SETX (senataxin)
- TRIP12 (thyroid hormone receptor interactor 12)
- FANCM (FA complementation group M)
- PDCD6IP (programmed cell death 6 interacting protein)
- ERBIN (erbb2 interacting protein)
- XRN2 (5'-3' exoribonuclease 2)
- TOPORS (TOP1 binding arginine/serine rich protein, E3 ubiquitin ligase)
- DDX52 (DExD-box helicase 52)
- VIRMA (vir like m6A methyltransferase associated)
- UGGT1 (UDP-glucose glycoprotein glucosyltransferase 1)
- SCFD1 (sec1 family domain containing 1)
- AP4E1 (adaptor related protein complex 4 subunit epsilon 1)
- CLINT1 (clathrin interactor 1)
- EFL1 (elongation factor like GTPase 1)
- HPS5 (HPS5 biogenesis of lysosomal organelles complex 2 subunit 2)
- PDS5A (PDS5 cohesin associated factor A)
- MIS18BP1 (MIS18 binding protein 1)
- MOB1A (MOB kinase activator 1A)
- SPTY2D1 (SPT2 chromatin protein domain containing 1)
- EIF3A (eukaryotic translation initiation factor 3 subunit A)
- PARN (poly(A)-specific ribonuclease)
- MAN2A1 (mannosidase alpha class 2A member 1)
- TNPO1 (transportin 1)
- SMC6 (structural maintenance of chromosomes 6)
- RECQL (RecQ like helicase)
- TRPM7 (transient receptor potential cation channel subfamily M member 7)
- CDC73 (cell division cycle 73)
- ACTR3 (actin related protein 3)
- TAF1B (TATA-box binding protein associated factor, RNA polymerase I subunit B)
- TMX1 (thioredoxin related transmembrane protein 1)
- CAPZA1 (capping actin protein of muscle Z-line subunit alpha 1)
- IBTK (inhibitor of Bruton tyrosine kinase)
- SCAF11 (SR-related CTD associated factor 11)
- NCBP1 (nuclear cap binding protein subunit 1)
- MTREX (Mtr4 exosome RNA helicase)
- NUP98 (nucleoporin 98 and 96 precursor)
- ASXL2 (ASXL transcriptional regulator 2)
- COPB2 (coat protein complex I subunit beta 2)
- TBC1D23 (TBC1 domain family member 23)
- SMC5 (structural maintenance of chromosomes 5)
- CDC27 (cell division cycle 27)
- TPP2 (tripeptidyl peptidase 2)
- WAPL (WAPL cohesin release factor)
- NAA15 (N-alpha-acetyltransferase 15, NatA auxiliary subunit)
- WDR36 (WD repeat domain 36)
- PPIP5K2 (diphosphoinositol pentakisphosphate kinase 2)
- SCYL2 (SCY1 like pseudokinase 2)
- UBA6 (ubiquitin like modifier activating enzyme 6)
- TGS1 (trimethylguanosine synthase 1)
- SKIC3 (SKI3 subunit of superkiller complex)
- WASHC4 (WASH complex subunit 4)
- COPB1 (coat protein complex I subunit beta 1)
- ERI1 (exoribonuclease 1)
- NEDD1 (NEDD1 gamma-tubulin ring complex targeting factor)
- TAF2 (TATA-box binding protein associated factor 2)
- PRPF40A (pre-mRNA processing factor 40A)
- IQGAP1 (IQ motif containing GTPase activating protein 1)
- SLC30A7 (solute carrier family 30 member 7)
- TMOD3 (tropomodulin 3)
- IDE (insulin degrading enzyme)
- YME1L1 (YME1 like 1 ATPase)
- PKN2 (protein kinase N2)
- ACAP2 (ArfGAP with coiled-coil, ankyrin repeat and PH domains 2)
- WASHC5 (WASH complex subunit 5)
- ROCK1 (Rho associated coiled-coil containing protein kinase 1)
- PPP1R12A (protein phosphatase 1 regulatory subunit 12A)
- STAG1 (STAG1 cohesin complex component)
- CPSF2 (cleavage and polyadenylation specific factor 2)
- SEC24A (SEC24 homolog A, COPII component)
- KIF20B (kinesin family member 20B)
- DHX29 (DExH-box helicase 29)
- PIGN (phosphatidylinositol glycan anchor biosynthesis class N)
- G3BP1 (G3BP stress granule assembly factor 1)
- COG5 (component of oligomeric golgi complex 5)
- PPP6R3 (protein phosphatase 6 regulatory subunit 3)
- VRK2 (VRK serine/threonine kinase 2)
- THADA (THADA armadillo repeat containing)
- PIBF1 (progesterone immunomodulatory binding factor 1)
- SRFBP1 (serum response factor binding protein 1)
